microRNA set: protein catabolic process at postsynapse (GO:0140249)
Species: Mus musculus
Database: miEAA, GO Annotations indirect mature

microRNAs (9):
- mmu-miR-136-5p
- mmu-miR-301b-3p
- mmu-miR-324-3p
- mmu-miR-297a-5p
- mmu-miR-15a-5p
- mmu-miR-9-5p
- mmu-miR-340-5p
- mmu-miR-7b-5p
- mmu-miR-17-5p
